GOLGA3
Homo sapiens, miEAA, miRTarBase mature

microRNAs (63):
- hsa-miR-6780a-3p
- hsa-miR-8064
- hsa-miR-887-5p
- hsa-miR-32-5p
- hsa-miR-7111-3p
- hsa-miR-6085
- hsa-miR-6881-3p
- hsa-miR-92b-3p
- hsa-miR-3613-3p
- hsa-miR-371b-5p
- hsa-miR-30b-3p
- hsa-miR-7160-5p
- hsa-miR-4649-3p
- hsa-miR-6788-5p
- hsa-miR-877-3p
- hsa-miR-7106-5p
- hsa-miR-616-5p
- hsa-miR-7977
- hsa-miR-4437
- hsa-miR-484
- hsa-miR-25-3p
- hsa-miR-6513-5p
- hsa-miR-4282
- hsa-miR-149-3p
- hsa-miR-363-3p
- hsa-miR-4283
- hsa-miR-137-3p
- hsa-miR-6884-5p
- hsa-miR-485-5p
- hsa-miR-218-5p
- hsa-miR-4728-5p
- hsa-miR-6799-5p
- hsa-miR-3929
- hsa-miR-6813-5p
- hsa-miR-450a-1-3p
- hsa-miR-6780a-5p
- hsa-miR-372-5p
- hsa-miR-3689c
- hsa-miR-30c-2-3p
- hsa-miR-6499-5p
- hsa-miR-92a-3p
- hsa-miR-1273h-5p
- hsa-miR-6883-5p
- hsa-miR-383-3p
- hsa-miR-7856-5p
- hsa-miR-3122
- hsa-miR-6785-5p
- hsa-miR-367-3p
- hsa-miR-4478
- hsa-miR-99a-5p
- hsa-miR-3186-5p
- hsa-miR-371a-5p
- hsa-miR-30c-1-3p
- hsa-miR-6779-5p
- hsa-miR-3689a-3p
- hsa-miR-651-3p
- hsa-miR-4477b
- hsa-miR-6814-5p
- hsa-miR-3913-5p
- hsa-miR-3689b-3p
- hsa-miR-373-5p
- hsa-miR-490-3p
- hsa-miR-4284
